Organism: Homo sapiens
Source: Alliance of Genome Resources disease annotations
Evidence codes: IAGP association of genotype and phenotype

Associated genes (1):
- KCNK9 (potassium two pore domain channel subfamily K member 9): implicated, IAGP

Disease: Birk-Barel syndrome
A syndrome that is characterized by intellectual disability, hypotonia, hyperactivity and facies, has material basis in heterozygous mutation in the KCNK9 gene on chromosome 8q24.
Identifier: DOID:0050675
Synonyms: BIBARS; Birk-Barel intellectual disability dysmorphism syndrome; Birk-Barel mental retardation dysmorphism syndrome; KCNK9-RELATED CONDITION; mental retardation with hypotonia and facial dysmorphism
Parent terms: is a autosomal dominant disease; is a intellectual disability; is a syndrome; is a Muscle Hypotonia; is a Craniofacial Abnormalities
